Organism: Homo sapiens
Source: Enrichr library lncHUB lncRNA Co-Expression
Set type: genes whose expression correlates most with the named gene across public RNA-seq samples
Resource: https://amp.pharm.mssm.edu/lnchub/

Genes (100):
- ZDHHC20 (zDHHC palmitoyltransferase 20)
- CDH17 (cadherin 17)
- CNOT1 (CCR4-NOT transcription complex subunit 1)
- FUT3 (fucosyltransferase 3 (Lewis blood group))
- CARNMT1 (carnosine N-methyltransferase 1)
- VIL1 (villin 1)
- ABHD17C (abhydrolase domain containing 17C, depalmitoylase)
- TNFRSF10A (TNF receptor superfamily member 10a)
- LBR (lamin B receptor)
- OR10A2 (olfactory receptor family 10 subfamily A member 2)
- TRABD2A (TraB domain containing 2A)
- PLEK2 (pleckstrin 2)
- NCBP1 (nuclear cap binding protein subunit 1)
- ARHGAP27 (Rho GTPase activating protein 27)
- KDM7A (lysine demethylase 7A)
- FERMT1 (FERM domain containing kindlin 1)
- CDK8 (cyclin dependent kinase 8)
- XK (X-linked Kx blood group antigen, Kell and VPS13A binding protein)
- ANKRD40CL (ANKRD40 C-terminal like)
- TOR4A (torsin family 4 member A)
- POLQ (DNA polymerase theta)
- ROCK2 (Rho associated coiled-coil containing protein kinase 2)
- ARHGAP11A (Rho GTPase activating protein 11A)
- HMMR (hyaluronan mediated motility receptor)
- ETS2 (ETS proto-oncogene 2, transcription factor)
- MED14 (mediator complex subunit 14)
- ITGA6 (integrin subunit alpha 6)
- ESCO2 (establishment of sister chromatid cohesion N-acetyltransferase 2)
- EPCAM (epithelial cell adhesion molecule)
- PIP5K1B (phosphatidylinositol-4-phosphate 5-kinase type 1 beta)
- MKI67 (marker of proliferation Ki-67)
- CASP10 (caspase 10)
- TLDC2 (TBC/LysM-associated domain containing 2)
- PKP2 (plakophilin 2)
- NCR3LG1 (natural killer cell cytotoxicity receptor 3 ligand 1)
- BCL2L14 (BCL2 like 14)
- XPNPEP1 (X-prolyl aminopeptidase 1)
- FAT1 (FAT atypical cadherin 1)
- STIL (STIL centriolar assembly protein)
- MUC13 (mucin 13, cell surface associated)
- TSPAN8 (tetraspanin 8)
- CALML4 (calmodulin like 4)
- SH3RF2 (SH3 domain containing ring finger 2)
- PARP4 (poly(ADP-ribose) polymerase family member 4)
- KLF3 (KLF transcription factor 3)
- CXCL3 (C-X-C motif chemokine ligand 3)
- MST1R (macrophage stimulating 1 receptor)
- ATP10B (ATPase phospholipid transporting 10B (putative))
- TCF20 (transcription factor 20)
- CDX2 (caudal type homeobox 2)
- HEPH (hephaestin)
- GPA33 (glycoprotein A33)
- RRM2 (ribonucleotide reductase regulatory subunit M2)
- STPG4 (sperm-tail PG-rich repeat containing 4)
- CENPI (centromere protein I)
- TMEM45B (transmembrane protein 45B)
- PDSS1 (decaprenyl diphosphate synthase subunit 1)
- EPS8L3 (EPS8 signaling adaptor L3)
- POC1B (POC1 centriolar protein B)
- LCOR (ligand dependent nuclear receptor corepressor)
- B3GNT3 (UDP-GlcNAc:betaGal beta-1,3-N-acetylglucosaminyltransferase 3)
- TNFRSF11A (TNF receptor superfamily member 11a)
- BORA (BORA aurora kinase A activator)
- GMDS (GDP-mannose 4,6-dehydratase)
- SRPK1 (SRSF protein kinase 1)
- COX19 (cytochrome c oxidase assembly factor COX19)
- EPHB2 (EPH receptor B2)
- FUT4 (fucosyltransferase 4)
- MISP (mitotic spindle positioning)
- BRCA2 (BRCA2 DNA repair associated)
- PRELID2 (PRELI domain containing 2)
- PLS1 (plastin 1)
- ADORA2B (adenosine A2b receptor)
- F2RL1 (F2R like trypsin receptor 1)
- PTBP3 (polypyrimidine tract binding protein 3)
- GPR35 (G protein-coupled receptor 35)
- PROSER1 (proline and serine rich 1)
- CDCA7 (cell division cycle associated 7)
- POF1B (POF1B actin binding protein)
- CDX1 (caudal type homeobox 1)
- HASPIN (histone H3 associated protein kinase)
- GSKIP (GSK3B interacting protein)
- USP37 (ubiquitin specific peptidase 37)
- FUT5 (fucosyltransferase 5)
- BCL2L15 (BCL2 like 15)
- BCL10 (BCL10 immune signaling adaptor)
- CDCP1 (CUB domain containing protein 1)
- SLC12A2 (solute carrier family 12 member 2)
- KLF5 (KLF transcription factor 5)
- NOX1 (NADPH oxidase 1)
- CYP2S1 (cytochrome P450 family 2 subfamily S member 1)
- ADAP1 (ArfGAP with dual PH domains 1)
- LHFPL5 (LHFPL tetraspan subfamily member 5)
- C3orf52 (chromosome 3 open reading frame 52)
- RNF43 (ring finger protein 43)
- ECT2 (epithelial cell transforming 2)
- OR2D2 (olfactory receptor family 2 subfamily D member 2)
- PRSS48 (serine protease 48)
- VTI1A (vesicle transport through interaction with t-SNAREs 1A)
- IL22RA1 (interleukin 22 receptor subunit alpha 1)

Gene set: PLCXD2-AS1
